oral mucosa leukoplakia
Drosophila melanogaster, Alliance of Genome Resources disease annotations

A mouth disease that is characterized by a white patch or plaque that develops in the oral cavity and is strongly associated with smoking.

Identifier: DOID:9655
Synonyms: Keratosis, Oral; mouth mucous membrane leukoplakia; Oral Leukokeratoses; Oral Leukokeratosis; Oral Leukoplakia; Oral Leukoplakias
Parent terms: is a mouth disease; is a Leukoplakia; is a Mouth Neoplasms
Evidence codes: IEA electronic annotation

Associated genes (29):
- His2A:CG33814 (histone H2A): marker via orthology, IEA based on H2AX (Hsa)
- His2A:CG33817 (histone H2A): marker via orthology, IEA based on H2AX (Hsa)
- GstT4 (Glutathione S transferase T4): implicated via orthology, IEA based on GSTT1 (Hsa)
- His2A:CG31618 (histone H2A): marker via orthology, IEA based on H2AX (Hsa)
- His2A:CG33862 (histone H2A): marker via orthology, IEA based on H2AX (Hsa)
- His2A:CG33832 (histone H2A): marker via orthology, IEA based on H2AX (Hsa)
- Xpd (Xeroderma pigmentosum D): implicated via orthology, IEA based on ERCC2 (Hsa)
- His2A:CG33829 (histone H2A): marker via orthology, IEA based on H2AX (Hsa)
- His2A:CG33847 (histone H2A): marker via orthology, IEA based on H2AX (Hsa)
- His2A:CG33865 (histone H2A): marker via orthology, IEA based on H2AX (Hsa)
- Axn (Axin): marker via orthology, IEA based on AXIN2 (Hsa)
- His2A:CG33826 (histone H2A): marker via orthology, IEA based on H2AX (Hsa)
- His2A:CG33859 (histone H2A): marker via orthology, IEA based on H2AX (Hsa)
- His2A:CG33841 (histone H2A): marker via orthology, IEA based on H2AX (Hsa)
- His2A:CG33823 (histone H2A): marker via orthology, IEA based on H2AX (Hsa)
- His2A:CG33850 (histone H2A): marker via orthology, IEA based on H2AX (Hsa)
- GstT2 (Glutathione S transferase T2): implicated via orthology, IEA based on GSTT1 (Hsa)
- tefu (telomere fusion): marker via orthology, IEA based on ATM (Hsa)
- p53 (p53): implicated via orthology, IEA based on Tp53 (Rno) | marker via orthology, IEA based on TP53 (Hsa), Tp53 (Rno)
- GstT1 (Glutathione S transferase T1): implicated via orthology, IEA based on GSTT1 (Hsa)
- GstT3 (Glutathione S transferase T3): implicated via orthology, IEA based on GSTT1 (Hsa)
- His2A:CG33808 (histone H2A): marker via orthology, IEA based on H2AX (Hsa)
- His2A:CG33835 (histone H2A): marker via orthology, IEA based on H2AX (Hsa)
- His2A:CG33856 (histone H2A): marker via orthology, IEA based on H2AX (Hsa)
- His2A:CG33820 (histone H2A): marker via orthology, IEA based on H2AX (Hsa)
- XRCC1 (XRCC1): implicated via orthology, IEA based on XRCC1 (Hsa)
- His2A:CG33838 (histone H2A): marker via orthology, IEA based on H2AX (Hsa)
- His2A:CG33853 (histone H2A): marker via orthology, IEA based on H2AX (Hsa)
- His2A:CG33844 (histone H2A): marker via orthology, IEA based on H2AX (Hsa)
